# double-stranded telomeric DNA binding

Organism: Homo sapiens
Source: miEAA, miRPathDB GO Molecular function mature

microRNAs (1):
hsa-miR-15b-5p
